GO term: regulation of cell population proliferation
Species: Arabidopsis thaliana
Database: Gene Ontology annotations
Description: Any process that modulates the frequency, rate or extent of cell proliferation.
Identifier: GO:0042127
Parent terms: is a regulation of cellular process
Regulates: regulates cell population proliferation
Child terms with annotated genes: positive regulation of cell population proliferation (26); negative regulation of cell population proliferation (42)
Aspect: biological process
Evidence codes: IDA direct assay; IMP mutant phenotype

Genes annotated directly (24):
- SUP (C2H2 and C2HC zinc fingers superfamily protein): acts upstream of or within, IMP PMID:20980362
- ABAP1 (ARMADILLO BTB protein 1): acts upstream of or within, IMP PMID:18818695
- AT3G05540 (Methionine sulfoxide reductase (MSS4-like) family protein): acts upstream of or within, IMP PMID:26191065
- SIK1 (Protein kinase superfamily protein): acts upstream of or within, IMP PMID:26685188
- PSY1 (plant peptide containing sulfated tyrosine 1): acts upstream of or within, IMP PMID:17989228
- ANT (Integrase-type DNA-binding superfamily protein): acts upstream of or within, IMP PMID:10639184
- RHM1 (rhamnose biosynthesis 1): involved in, IMP PMID:16815954
- UBP14 (ubiquitin-specific protease 14): acts upstream of or within, IMP PMID:25711708
- SDD1 (Subtilase family protein): acts upstream of or within, IMP PMID:10809670
- AE7 (MIP18 family protein (DUF59)): acts upstream of or within, IMP PMID:21070412
- OLI2 (S-adenosyl-L-methionine-dependent methyltransferases superfamily protein): involved in, IMP PMID:29375609
- SPL15 (squamosa promoter binding protein-like 15): acts upstream of or within, IMP PMID:19211679
- RGS1 (REGULATOR OF G-PROTEIN SIGNALING 1): acts upstream of or within, IMP PMID:14500984
- AT1G63980 (D111/G-patch domain-containing protein): involved in, IMP PMID:29375609
- DEK1 (calpain-type cysteine protease family): involved in, IMP PMID:18952779
- ARGOS (auxin-regulated gene involved in organ size): acts upstream of or within, IMP PMID:12953103
- MCM2 (minichromosome maintenance (MCM2/3/5) family protein): acts upstream of or within, IMP PMID:19650778
- AT5G50915 (basic helix-loop-helix (bHLH) DNA-binding superfamily protein): involved in, IDA PMID:33909905
- AT1G22270 (Trm112p-like protein): acts upstream of or within, IMP PMID:19929876
- GP ALPHA 1 (G protein alpha subunit 1): acts upstream of or within, IMP PMID:14500984
- SUB (Leucine-rich repeat protein kinase family protein): acts upstream of or within, IMP PMID:22805005
- ROT4 (DVL family protein): acts upstream of or within, IMP PMID:15125775 | involved in, IMP PMID:20826883; IMP PMID:25701405
- ADA2B (ADA2 2B): acts upstream of or within, IMP PMID:12747832
- PPD1: acts upstream of or within, IMP PMID:16916932

Further genes annotated to more specific terms (66):
ELO1 RTFL15 RGF4 MYB3R-5 MYB3R-3 RTFL16 RTFL11 RGF9 GRF2 RTFL17 HB-8 CYP78A5 RTFL19 PC-MYB1 RTFL10 RGF1 ATH1 PK1 ABO1 AT3G07870 BB AT4G16850 WOX2 RTFL1 DA1
WOX8 RTFL8 SMP1 RGF5 DVL21 ARF2 TCP24 RTFL20 CDC2 RTFL13 ELP6 RPD1 RTFL18 FUS3 RTFL3 PAPS1 RTFL7 MYB65 RTFL9 RGF6 GRF3 MYB36 MYB11 RTFL4 RTFL6
RTFL22 RGF7 DEL2 SWP HB-3 RTFL12 HPY2 MYB33 RTFL14 RGF3 RTFL2 ELP2 E2F1 RGF2 RTFL5 RTFL21
